microRNA set: 26473382
Species: Mus musculus
Database: miEAA, miRBase Pubmed precursor

microRNAs (2):
- mmu-mir-1911
- mmu-mir-1271
